Relations of Homo sapiens MS4A6A in curated interaction databases, through Pathway Commons

MS4A6A interacts with ATP1A3 (IntAct) [PMID 31413325]; GPRC5D (IntAct/BioGRID) [PMID 32296183]; RRP8 (IntAct) [PMID 31413325]; SNRNP70 (IntAct) [PMID 31413325].